Phenotype: Absence of stomach bubble on fetal sonography
Species: Homo sapiens
Database: Human Phenotype Ontology gene annotations
Description: By the 14th week of gestation it is nearly always possible to visualized the fluid-filled fetal stomach bubble on prenatal sonography. This term refers to the absence of a normal fetal stomach bubble on fetal ultrasonography performed at around 16 to 20 weeks' gestation.
Identifier: HP:0010963
Synonyms: Absence of stomach bubble on foetal sonography; Absent stomach bubble; Non-visualisation of the fetal stomach; Non-visualisation of the foetal stomach
Parent terms: is a Fetal ultrasound soft marker; is a Abnormal fetal gastrointestinal system morphology

Genes with this phenotype in their diseases (6):
- ADGRG6 (adhesion G protein-coupled receptor G6): lethal congenital contracture syndrome 9 (OMIM:616503, 1/4)
- KIF26A (kinesin family member 26A): cortical dysplasia, complex, with other brain malformations 11 (OMIM:620156, 1/4)
- NUP88 (nucleoporin 88): fetal akinesia deformation sequence 4 (OMIM:618393, 1/5)
- TRIP11 (thyroid hormone receptor interactor 11): achondrogenesis type IA (OMIM:200600, 1/1)
- ZBTB42 (zinc finger and BTB domain containing 42): lethal congenital contracture syndrome 6 (OMIM:616248, 3/3)
- ZIC3 (Zic family zinc finger 3): VACTERL association, X-linked, with or without hydrocephalus (OMIM:314390, 1/1)
